VECURONIUM BROMIDE
Homo sapiens, DSigDB

Evidence: text mining of abstracts

Genes named with it (3):
- ARSA (arylsulfatase A): PMID 20650376, 22333548, 24640870, 20646514, 23683447, 20835552
- CFB (complement factor B): PMID 24754501, 23601256, 20715737, 24565122, 20229761
- FEZF1 (FEZ family zinc finger 1): PMID 24440733, 22333548, 21547177, 24499959, 21764716, 22057309
